# HEYL

Organism: Homo sapiens
Source: miEAA, TransmiR Transcription factors precursor

microRNAs (2):
- hsa-mir-4485
- hsa-mir-12136
